Gene list: Mouse Motor Cortex-cross-species cluster-Sst+ GABAergic Neuron 5
Species: Mus musculus
Database: Enrichr library Azimuth 2023
Set type: marker genes of a cell type
Resource: https://azimuth.hubmapconsortium.org/

Genes (9):
Gxylt2, Pard3bos1, Pard3b, Adgrb3, Crh, Gm20754, Kcnc2, Sst, Npas1
